Set: MP_DECREASED_HEART_RATE_VARIABILITY
Species: Mus musculus
Database: MSigDB 2026.2.Mm, Mammalian Phenotype Ontology
Description: reduced variation of beat-to-beat intervals of the heart that occurs in conjunction with the respiratory cycle
Exact source: MP:0003929

Members (10):
Adra1a Ap4e1 Calca Casq2 Cyp19a1 Hdac1 Idua Nhlh1 Ppp2r2b Prkar1a
